Relations of Homo sapiens KRT83 in curated interaction databases, through Pathway Commons

KRT83 interacts with ACE2 (BioGRID) [PMID 36057605]; ADAM12 (IntAct/BioGRID) [PMID 32296183]; ANKS1A (BioGRID) [PMID 32296183]; C11orf87 (IntAct/BioGRID) [PMID 32296183]; CEP20 (BioGRID) [PMID 33961781]; CEP57 (IntAct/BioGRID) [PMID 32296183]; CHD4 (BioGRID) [PMID 28977666]; CREB5 (IntAct/BioGRID) [PMID 32296183]; CYSRT1 (IntAct/BioGRID) [PMID 32296183]; DDX24 (BioGRID) [PMID 35864588]; DSCAM (IntAct) [PMID 35914814]; EPS15 (BioGRID) [PMID 19380743]; EXOC4 (BioGRID) [PMID 33961781]; FAM83D (BioGRID) [PMID 33961781]; FHIP1A (IntAct) [PMID 34882091]; GEM (IntAct/BioGRID) [PMID 32296183]; GNE (IntAct/BioGRID) [PMID 32296183]; GRB2 (BioGRID) [PMID 19380743]; GSTP1 (IntAct/BioGRID) [PMID 32296183]; HNRNPA1 (BioGRID) [PMID 25324306]; HOXA1 (IntAct/BioGRID) [PMID 32296183]; INSRR (BioGRID) [PMID 35384245]; ITPR3 (BioGRID) [PMID 33961781]; ITPRID2 (BioGRID) [PMID 33961781]; KIFBP (BioGRID) [PMID 33961781].
KRT83 interacts with KRT15 (IntAct/BioGRID) [PMID 32296183]; KRT16 (IntAct/BioGRID) [PMID 32296183]; KRT19 (IntAct/BioGRID) [PMID 32296183]; KRT25 (IntAct/BioGRID) [PMID 32296183]; KRT27 (IntAct/BioGRID) [PMID 32296183]; KRT31 (IntAct/BioGRID) [PMID 25416956, 32296183]; KRT33B (IntAct/BioGRID) [PMID 32296183]; KRT34 (IntAct/BioGRID) [PMID 32296183]; KRT35 (IntAct/BioGRID) [PMID 32296183]; KRT37 (IntAct/BioGRID) [PMID 32296183]; KRT38 (IntAct/BioGRID) [PMID 25416956, 29892012, 32296183]; KRT39 (IntAct/BioGRID) [PMID 32296183]; KRT40 (IntAct/BioGRID) [PMID 32296183]; KRTAP10-3 (BioGRID) [PMID 25416956]; KRTAP10-7 (IntAct/BioGRID) [PMID 25416956]; KRTAP10-8 (IntAct/BioGRID) [PMID 25416956]; KRTAP10-9 (IntAct/BioGRID) [PMID 25416956]; KRTAP11-1 (IntAct/BioGRID) [PMID 32296183]; KRTAP13-3 (IntAct/BioGRID) [PMID 32296183]; KRTAP3-3 (IntAct/BioGRID) [PMID 32296183]; KRTAP6-2 (IntAct/BioGRID) [PMID 32296183]; MDM2 (BioGRID) [PMID 22991965]; MEOX2 (BioGRID) [PMID 32296183]; NBPF19 (BioGRID) [PMID 32296183]; NLRP7 (BioGRID) [PMID 33838681].
KRT83 interacts with NOTCH2NLA (IntAct/BioGRID) [PMID 25416956, 32296183]; NOTCH2NLC (IntAct) [PMID 32296183]; NRF1 (IntAct/BioGRID) [PMID 32296183]; OFD1 (BioGRID) [PMID 33961781]; OIP5 (IntAct/BioGRID) [PMID 32296183]; OTX1 (IntAct) [PMID 32296183]; PAGE5 (BioGRID) [PMID 33961781]; PCM1 (BioGRID) [PMID 33961781]; PIBF1 (BioGRID) [PMID 33961781]; PITX1 (IntAct/BioGRID) [PMID 32296183]; PLEKHN1 (IntAct/BioGRID) [PMID 32296183]; POU4F2 (IntAct/BioGRID) [PMID 32296183]; RET (BioGRID) [PMID 33961781]; SASS6 (BioGRID) [PMID 33961781]; STAT5A (IntAct) [PMID 26496610]; TNIP1 (BioGRID) [PMID 36898370]; UBR3 (BioGRID) [PMID 33961781]; ZDHHC1 (IntAct/BioGRID) [PMID 32296183]; ZNF865 (BioGRID) [PMID 33961781]; ZWINT (BioGRID) [PMID 33961781].